Pathway: Oxybuprocaine Action Pathway
Species: Homo sapiens
Database: SMPDB, Enrichment Map gene sets
Identifier: SMP0000400

Genes (30):
CACNA2D2 FXYD2 SCN1B ATP1B1 SLC6A2 DRD1 HTR1A GRIN1 ADRA1A CHRNB2 GRIN3A OPRM1 ATP1A2 SCN10A ATP1B3 KCNIP2 ATP1B2 PCSK2 CACNB1 POMC ATP1A4 KCND2 GRIN2A CHRNA4 SLC6A4
ATP1A3 ATP1A1 CACNA1A ATP1B4 SLC6A3
